# Oxygen

Organism: Homo sapiens
Source: Harmonizome dataset CTD Gene-Chemical Interactions
Set type: chemical
Association: gene-chemical associations by manual literature curation
Measurement: association by literature curation

A chalcogen that has formula O. (Chemical Entities of Biological Interest Ontology, CHEBI_25805)

Genes (309):
TUBA1A, CASP3, CDKN1A, EP300, MAPK1, DIO2, CAV1, CYP1B1, ICAM1, MT3, HIPK2, COMMD9, BCL2L1, NMBR, DHPS, SCGB1A1, ARNT, NEK8, BIRC2, AGER, KDM3A, SOD1, KCNA5, BCL2L2, VCAM1,
CYP3A4, USP28, TGFB1, CASP12, TACR1, COX5B, BIRC5, ATAD1, CXCR4, DDIT4, KDR, AKR1C3, AHR, NOS3, APOD, DDIT3, GJA1, ALOX5, ERO1A, PROM1, KDM1A, IGFBP2, CD36, ACTA2, AKT1,
BACE1, SHC1, EDN1, BRCA1, EGFR, AGTR1, RBPJ, EPAS1, PXDN, RPS6, ODC1, MYL9, TRAF6, NFE2L1, EGLN1, BDNF, CXCL2, S100A1, CCN2, OTC, APLN, NPPB, EDNRB, ATP7A, MAPK9,
GNAI2, GSR, IGFBP3, LDHA, CA12, CCNB1, CAV2, IL1B, XDH, NFKB1, NDRG2, PPARGC1A, PLAU, CDH1, ESR2, SLC2A1, SOD2, POR, TNNI3, CTF1, SREBF1, SIRT1, RPS6KB1, SMAD2, MAPK8,
SELP, PRDX6, HES1, MAPK3, TGFA, SCNN1B, NDRG1, EEF1A1, EGR1, TJP1, CYP2S1, PDGFRB, SORL1, ATF4, ARG2, BCL2, PTEN, DLL1, VEGFA, ZWINT, SGK1, NGFR, CD40LG, TXNDC5, MMP13,
DNMT1, HSPD1, HIF1A, SLC11A2, MMP14, DLD, EIF2A, CYP1A1, TXN, PLG, NFKBIA, UCP3, FGF21, STAT3, MSN, ANG, CREB1, PON1, EPOR, NOS2, MGST1, NQO1, PLIN2, PRNP, MORN4,
DUSP5, SCNN1G, POSTN, EHD3, CCR5, HSPA1B, UQCRFS1, MMP9, SFTPB, TXNRD1, TP53, HSPB1, SNAI1, NAIP, EPO, CD151, SERPINE1, CXCL12, ADRB1, CGB3, PTGS2, CA9, SPP1, IL1A, CALY,
PARP1, ADORA1, CKM, ECE1, RPSA, MDM2, NFATC1, APAF1, FOS, ADRB2, ESR1, NCF1, ACKR5, CP, CBR1, HBB, SDC2, SLC1A2, TSPAN7, LDHB, GPX1, CCKBR, MYC, GDNF, SLC8A1,
AKT2, NOX4, HBA1, CASP9, CYP1A2, NT5E, MORF4L2, FSHB, ENTPD1, ATF6, TFRC, VHL, LAMP2, G6PD, GPX3, RELA, PFKFB4, DIABLO, SLC31A1, CTNNB1, PRKCD, RPL13A, CX3CL1, AGTR2, MAP2K1,
SLC29A1, HSPA5, VASP, ALOX15, ADM, SFTPD, COX10, GNAS, MIF, PIM1, ACTG1, MB, AGT, FBXW7, MAP1LC3B, BAX, SP1, STAR, SLC2A3, NFE2L2, CTSB, CCND1, IFNG, SPRY2, PLAUR,
ILK, NOS1, TNF, MMP2, CCS, TNFRSF1A, MMP1, MTOR, TRPM7, SCNN1A, TAC1, MYD88, ATF1, PTGES, PTGDS, UCP2, LHB, MFAP3, COL1A1, CAPN1, XBP1, CALM2, MT-ND6, DUSP1, RHOA,
HRH2, IL6ST, HMOX1, ACO2, PIK3R1, EIF2AK3, CAT, OCLN, SRC, CRMP1, CYBB, HSPA1A, IL6, PDE4B, GPNMB, PPARG, CHKB, LEP, MT-CO1, ARL4D, NOTCH1, EDNRA, NOL6, AKR7A2, CHAC1,
HNF1A, PRKCE, CX3CR1, AKR1B1, PRKAR2B, POMC, CCL2, RRM2, ATL1

Link: http://ctdbase.org/detail.go?type=chem&acc=D010100
